# cell body membrane

Organism: Sus scrofa
Source: Gene Ontology annotations
Aspect: cellular component
Evidence codes: IEA electronic annotation

The plasma membrane of a cell that bears surface projections such as axons, dendrites, cilia, or flagella, excluding the plasma membrane on cell projections.

Genes annotated directly (2):
- ATP1B2 (ATPase Na+/K+ transporting subunit beta 2): located in, IEA
- P2RY12 (purinergic receptor P2Y12): located in, IEA

Further genes annotated to more specific terms (10):
AMIGO1, CD22, DAB2IP, FLRT1, KCNB1, KCNC1, KCNC2, KCNC3, KCNC4, SLC6A2

Identifier: GO:0044298
Synonyms: cell soma membrane
Parent terms: is a cellular anatomical structure; part of plasma membrane; part of cell body
Child terms with annotated genes: neuronal cell body membrane (10)
